# TG(18:1(11Z)/22:5(7Z,10Z,13Z,16Z,19Z)/20:5(5Z,8Z,11Z,14Z,17Z))

Organism: Homo sapiens
Source: Harmonizome dataset HMDB Metabolites of Enzymes
Set type: metabolite
Association: protein-metabolite associations by manual literature curation
Measurement: association by literature curation

Genes (34):
- APOA1 (apolipoprotein A1)
- APOA4 (apolipoprotein A4)
- APOA5 (apolipoprotein A5)
- APOB (apolipoprotein B)
- APOC3 (apolipoprotein C3)
- APOE (apolipoprotein E)
- CD36 (CD36 molecule (CD36 blood group))
- CEL (carboxyl ester lipase)
- CES1 (carboxylesterase 1)
- CETP (cholesteryl ester transfer protein)
- CPT1A (carnitine palmitoyltransferase 1A)
- CPT1B (carnitine palmitoyltransferase 1B)
- CPT2 (carnitine palmitoyltransferase 2)
- DGAT1 (diacylglycerol O-acyltransferase 1)
- DGAT2 (diacylglycerol O-acyltransferase 2)
- LIPA (lipase A, lysosomal acid type)
- LIPC (lipase C, hepatic type)
- LIPE (lipase E, hormone sensitive type)
- LIPF (lipase F, gastric type)
- LIPG (lipase G, endothelial type)
- LPL (lipoprotein lipase)
- MGLL (monoglyceride lipase)
- MOGAT1 (monoacylglycerol O-acyltransferase 1)
- MOGAT2 (monoacylglycerol O-acyltransferase 2)
- MOGAT3 (monoacylglycerol O-acyltransferase 3)
- MTTP (microsomal triglyceride transfer protein)
- P4HB (prolyl 4-hydroxylase subunit beta)
- PLB1 (phospholipase B1)
- PNLIP (pancreatic lipase)
- PNLIPRP1 (pancreatic lipase related protein 1)
- PNLIPRP2 (pancreatic lipase related protein 2 (gene/pseudogene))
- PNPLA3 (patatin like domain 3, 1-acylglycerol-3-phosphate O-acyltransferase)
- PNPLA4 (patatin like domain 4, phospholipase and triacylglycerol lipase)
- SLC27A1 (solute carrier family 27 member 1)

Link: http://www.hmdb.ca/metabolites/HMDB49656
